Aminobutyrate degradation
Rattus norvegicus, PANTHER Pathway, Enrichment Map gene sets

Identifier: P02726
Note: members projected from human orthologs

Genes (1):
Abat
